# ZFP41 (ZFP41 zinc finger protein)

Organism: Homo sapiens
Source: ChEA3 tissue library, heart
Content: genes co-expressed with the factor in samples of this tissue

Co-expressed genes (300):
C10orf143, RP11-822E23.6, PTCHD3P1, TIRAP, RP11-848P1.9, SLC25A1P5, ABHD16A, CICP16, NT5C1B, FAM182B, OVCA2, RAET1G, VPS11, INCA1, ZBTB45P2, CENPBD1P, KDM8, NOL12, RIOX1, PPIEL, AC108938.5, CBR3, UBXN8, ARMH1, THTPA,
CH17-13I23.3, FBXW10B, FAM86HP, PSCA, RP11-611O2.3, PFN1P6, FAM91A1, POLDIP2, RPS4XP16, AC010547.9, ZBTB45P1, STRIP1, AF011889.5, RPL23AP87, RP11-274B21.12, FTCDNL1, SLC30A5, RP11-108M9.5, FAM187A, KRT18P34, RP11-903H12.5, RP11-295P9.13, CCDC192, PCED1B, DNAAF19,
TSTD3P, SLC50A1, RP11-27I1.4, ZFAT, ALX3, TMED6, ZFP92, FLG, RP11-50E11.2, MRPS31P4, LMO7DN, AC025335.1, FAM231D, RRN3P2, BEND3P3, HCG9P5, RP11-467J12.4, CD27, ADAM21, MIPEPP3, FAM86FP, RP4-614O4.11, H2BP1, RP11-697N18.3, KRTAP5-2,
NEURL4, RP11-453E17.3, TP53TG3D, RP11-104G3.2, EXO5, RP11-55J15.2, OR8T1P, ATE1OSP, UCHL3, FLRT1, TCAF2P1, H3-7, BMS1P22, FSIP1, AGAP10P, SMURF2P1, SUGT1P1, RHBDL2, NINJ2, RAB44, NUPR2, RP11-145E5.5, RPL23AP53, RPSAP41, BEND3P1,
C1QTNF9B, RP11-65B7.2, RPS21P4, PABPC1P4, OR2C3, ENO4, GS1-259H13.13, GHRL, RP11-795F19.5, SERGEF, ZBTB32, YTHDF3, RP11-134G8.6, GOLGA8M, AC090958.5, ACMSD, RP11-495P10.10, LINC00674, TMEM102, DFFBP1, RP11-274B21.13, PLGLB2, NBEAP3, C20orf204, RP3-461F17.3,
AC010642.2, BPI, C4BPA, FUT4, H3P4, RP1-283E3.4, PINK1, CALHM6, LA16C-60H5.7, BMS1P3, RP11-73B2.6, RP11-475I24.9, DEFB109D, REP15, SULT1A3, RPS9P1, AP002884.2, MKRN3, RP11-343C2.9, AC007389.1, WEE2, RP11-141C7.2, RASA4DP, XXBAC-BPG181B23.6, RP11-106M3.2,
ZNF705A, HCG27, MICE, RP11-369J21.13, CTC-459F4.6, RP11-17M15.2, SUGT1P3, RPL23AP64, SEPTIN14P19, LINC03124, AC005779.2, GJA9, RP11-113D6.10, GLUD1P3, CH17-478G19.2, AC009120.3, CFAP99, PDXDC2P, RP11-382B18.5, KRT6A, ZCCHC18, RP1-34B20.4, LA16C-306E5.2, RP11-403I13.4, TP53TG3,
INHCAP, SPDYE18, ERLEC1P1, PRR34, SYNJ2BP-COX16, ENPP7P4, ST3GAL1P1, PKD1L3, PFN1P3, AC093724.2, HLA-J, TPBGL, PFN1P4, NAA60, KRT13, WFIKKN2, OR2A1, RP11-250H24.2, RP1, PDPK2P, MBLAC1, FAM91A3P, GS1-114I9.3, GCSHP3, RP11-211N8.3,
RP3-465N24.5, ERICH6, ZNF883, RP11-23J9.6, BP-2171C21.2, HCG22, FAM86EP, ULK4P1, NUP210P3, PDXDC1, RP11-204M4.2, RP3-511B24.5, RP11-506K19.1, ESRRAP2, AC018804.6, PPP1R42, PRSS21, RP13-33H18.1, TRIM26BP, GPR79P, GLUD1P2, SMIM2, ZNF512, OR5BK1P, TEX21P,
RP11-885B4.2, UGT1A6, NR2E3, RBBP4P2, PGBD4P3, ALG1L2, CTD-2547E10.6, RP4-803A2.2, RP11-69H7.2, IQCH, AC144568.4, DMBT1, MRPL36, ALDH3A1, SAA4, TMEM61, AC016582.2, XX-FW81066F1.2, CDR1, MT1DP, HSD17B6, EEF1DP2, RP11-1221G12.2, RP11-111F5.5, OR2A20P,
DEFB109B, BMS1P21, MUC5B, TAT, PRSS51, RP11-84A14.6, ZNF341, KRT5, RP11-6L6.2, MUC22, LRCOL1, ACOT6, FAM25A, RP11-353N4.5, HSFY2, LY6D, RP11-392E22.5, RP5-937E21.8, SEC16B, SIGLEC22P, ULK4P3, PPP1R2P1, RP11-403P17.5, DRC11L, RPL23AP34,
SAA2-SAA4, F11, RNASE3, CDIPTOSP, ALDH3B2, CCDC196, KIZ, RP11-1223D19.1, SNX18P26, TRDC, ADAM20P1, CTD-2313N18.7, PDE4DIPP4, RP11-690I21.3, CTD-2285G11.1, LGALS17A, CH17-385C13.2, AC000095.12, FAM238A, RP11-834C11.7, RP4-777O23.3, TSSK1B, GBGT1, FAM3D, ULK4P2
